Organism: Danio rerio
Source: Gene Ontology annotations
Aspect: biological process
Evidence codes: IBA biological aspect of ancestor

Genes annotated directly: involved in, IBA (5):
fastkd1, fastkd2, fastkd4, fastkd3, fastk

Further genes annotated to more specific terms (10):
- supv3l1 (SUV3-like helicase)
- gtpbp3
- prorp (protein only RNase P catalytic subunit)
- elac2 (elaC ribonuclease Z 2)
- trmu (tRNA 5-methylaminomethyl-2-thiouridylate methyltransferase)
- angel2 (angel homolog 2 (Drosophila))
- mto1
- trnt1 (tRNA nucleotidyl transferase, CCA-adding, 1)
- trmt10c
- trmt5 (tRNA methyltransferase 5)

GO term: mitochondrial RNA processing
The conversion of a primary RNA molecule transcribed from a mitochondrial genome into one or more mature RNA molecules; occurs in the mitochondrion.
Identifier: GO:0000963
Parent terms: is a RNA processing; is a mitochondrial gene expression; part of mitochondrial RNA metabolic process
Child terms with annotated genes: mitochondrial RNA 5'-end processing (2); mitochondrial RNA 3'-end processing (4); mitochondrial mRNA processing (1); mitochondrial tRNA processing (8)
